microRNA set: platelet alpha granule membrane (GO:0031092)
Species: Homo sapiens
Database: miEAA, GO Annotations indirect mature

microRNAs (278):
hsa-let-7a-5p, hsa-let-7c-5p, hsa-let-7e-5p, hsa-miR-1-3p, hsa-miR-103a-2-5p, hsa-miR-106b-5p, hsa-miR-10a-5p, hsa-miR-1178-5p, hsa-miR-1199-5p, hsa-miR-1224-3p, hsa-miR-1228-3p, hsa-miR-124-3p, hsa-miR-125b-2-3p, hsa-miR-1260a, hsa-miR-1260b, hsa-miR-1270, hsa-miR-1273h-5p, hsa-miR-1277-5p, hsa-miR-1306-5p, hsa-miR-1324, hsa-miR-134-5p, hsa-miR-136-5p, hsa-miR-137-3p, hsa-miR-140-5p, hsa-miR-145-5p,
hsa-miR-148a-3p, hsa-miR-148b-3p, hsa-miR-149-3p, hsa-miR-152-3p, hsa-miR-153-3p, hsa-miR-155-5p, hsa-miR-16-5p, hsa-miR-17-3p, hsa-miR-17-5p, hsa-miR-181a-5p, hsa-miR-183-3p, hsa-miR-185-5p, hsa-miR-186-3p, hsa-miR-190a-3p, hsa-miR-192-5p, hsa-miR-195-5p, hsa-miR-198, hsa-miR-204-5p, hsa-miR-20a-5p, hsa-miR-20b-5p, hsa-miR-21-5p, hsa-miR-211-5p, hsa-miR-216b-3p, hsa-miR-221-3p, hsa-miR-223-5p,
hsa-miR-224-5p, hsa-miR-24-3p, hsa-miR-25-3p, hsa-miR-2681-3p, hsa-miR-26b-5p, hsa-miR-297, hsa-miR-298, hsa-miR-29a-3p, hsa-miR-29a-5p, hsa-miR-29b-3p, hsa-miR-29c-3p, hsa-miR-301a-5p, hsa-miR-301b-5p, hsa-miR-30a-5p, hsa-miR-30b-3p, hsa-miR-30b-5p, hsa-miR-30c-1-3p, hsa-miR-30c-2-3p, hsa-miR-30c-5p, hsa-miR-30d-5p, hsa-miR-30e-5p, hsa-miR-3116, hsa-miR-3118, hsa-miR-3120-5p, hsa-miR-3122,
hsa-miR-3124-3p, hsa-miR-3129-3p, hsa-miR-3146, hsa-miR-3149, hsa-miR-3157-3p, hsa-miR-3164, hsa-miR-3185, hsa-miR-3187-3p, hsa-miR-3190-5p, hsa-miR-3191-5p, hsa-miR-32-5p, hsa-miR-320a-3p, hsa-miR-326, hsa-miR-329-3p, hsa-miR-335-5p, hsa-miR-338-3p, hsa-miR-33b-3p, hsa-miR-346, hsa-miR-34a-5p, hsa-miR-34b-3p, hsa-miR-34c-5p, hsa-miR-3613-3p, hsa-miR-362-3p, hsa-miR-363-3p, hsa-miR-365a-3p,
hsa-miR-365b-3p, hsa-miR-3661, hsa-miR-367-3p, hsa-miR-3671, hsa-miR-3677-5p, hsa-miR-3680-5p, hsa-miR-3688-3p, hsa-miR-3688-5p, hsa-miR-3689a-3p, hsa-miR-3689b-3p, hsa-miR-3689c, hsa-miR-369-3p, hsa-miR-3692-3p, hsa-miR-371b-3p, hsa-miR-374a-5p, hsa-miR-374b-5p, hsa-miR-374c-5p, hsa-miR-375-3p, hsa-miR-378a-3p, hsa-miR-383-3p, hsa-miR-3913-5p, hsa-miR-3924, hsa-miR-3941, hsa-miR-3973, hsa-miR-410-3p,
hsa-miR-412-3p, hsa-miR-4256, hsa-miR-4261, hsa-miR-4263, hsa-miR-4276, hsa-miR-4282, hsa-miR-4284, hsa-miR-4287, hsa-miR-432-5p, hsa-miR-433-5p, hsa-miR-4434, hsa-miR-4438, hsa-miR-4452, hsa-miR-4457, hsa-miR-4460, hsa-miR-4464, hsa-miR-4470, hsa-miR-448, hsa-miR-4482-3p, hsa-miR-4495, hsa-miR-449a, hsa-miR-449b-3p, hsa-miR-449b-5p, hsa-miR-450a-1-3p, hsa-miR-4516,
hsa-miR-4529-5p, hsa-miR-4530, hsa-miR-4531, hsa-miR-455-5p, hsa-miR-4643, hsa-miR-4659a-3p, hsa-miR-4659b-3p, hsa-miR-466, hsa-miR-4668-5p, hsa-miR-4685-3p, hsa-miR-4693-3p, hsa-miR-4697-3p, hsa-miR-4701-5p, hsa-miR-4710, hsa-miR-4727-3p, hsa-miR-4728-5p, hsa-miR-4733-3p, hsa-miR-4748, hsa-miR-4750-3p, hsa-miR-4755-5p, hsa-miR-4778-3p, hsa-miR-4780, hsa-miR-4789-3p, hsa-miR-4789-5p, hsa-miR-486-3p,
hsa-miR-495-3p, hsa-miR-497-3p, hsa-miR-5006-3p, hsa-miR-5011-5p, hsa-miR-5087, hsa-miR-5088-3p, hsa-miR-513b-3p, hsa-miR-513b-5p, hsa-miR-515-3p, hsa-miR-5189-3p, hsa-miR-519d-3p, hsa-miR-519e-3p, hsa-miR-520a-5p, hsa-miR-525-5p, hsa-miR-532-3p, hsa-miR-548aa, hsa-miR-548ap-3p, hsa-miR-548as-3p, hsa-miR-548at-3p, hsa-miR-548ay-3p, hsa-miR-548t-3p, hsa-miR-548v, hsa-miR-5580-3p, hsa-miR-5583-5p, hsa-miR-567,
hsa-miR-568, hsa-miR-5688, hsa-miR-5692b, hsa-miR-5692c, hsa-miR-5693, hsa-miR-5703, hsa-miR-581, hsa-miR-588, hsa-miR-590-3p, hsa-miR-591, hsa-miR-593-3p, hsa-miR-603, hsa-miR-6089, hsa-miR-620, hsa-miR-623, hsa-miR-631, hsa-miR-642b-5p, hsa-miR-646, hsa-miR-6507-3p, hsa-miR-6512-3p, hsa-miR-6513-5p, hsa-miR-6516-3p, hsa-miR-655-3p, hsa-miR-661, hsa-miR-6720-5p,
hsa-miR-6739-3p, hsa-miR-675-3p, hsa-miR-6751-3p, hsa-miR-6753-3p, hsa-miR-6754-3p, hsa-miR-6758-5p, hsa-miR-6779-5p, hsa-miR-6780a-3p, hsa-miR-6780a-5p, hsa-miR-6780b-3p, hsa-miR-6785-5p, hsa-miR-6788-5p, hsa-miR-6799-5p, hsa-miR-6807-5p, hsa-miR-6808-3p, hsa-miR-6818-3p, hsa-miR-6820-3p, hsa-miR-6832-3p, hsa-miR-6837-3p, hsa-miR-6856-5p, hsa-miR-6866-5p, hsa-miR-6872-3p, hsa-miR-6875-3p, hsa-miR-6881-3p, hsa-miR-6883-5p,
hsa-miR-6886-3p, hsa-miR-6888-3p, hsa-miR-6895-3p, hsa-miR-7-5p, hsa-miR-708-3p, hsa-miR-7106-5p, hsa-miR-7107-3p, hsa-miR-7111-3p, hsa-miR-7151-3p, hsa-miR-758-3p, hsa-miR-767-5p, hsa-miR-7855-5p, hsa-miR-7977, hsa-miR-8064, hsa-miR-8068, hsa-miR-8076, hsa-miR-8084, hsa-miR-8485, hsa-miR-874-3p, hsa-miR-877-5p, hsa-miR-887-5p, hsa-miR-9-5p, hsa-miR-92a-3p, hsa-miR-92b-3p, hsa-miR-93-5p,
hsa-miR-938, hsa-miR-943, hsa-miR-98-5p
